Organism: Gallus gallus
Source: miRDB v6.0
Method: targets predicted by MirTarget, scored from 50 to 100; a score above 80 is most likely real

Predicted targets, score 80 to 90 (218):
FBXL14, GPATCH2L, DNAL1, TRAF3, GLIS3, ACSS1A, WBP1L, PPP1R36, PPP2R5E, FOXF2, EEA1, GPATCH11, ZAR1, RPS6KA6, PRICKLE1, ATOH1, AGAP1, SETMAR, ATF1, SCN1A, EPHA2, SLC6A2, LTBP2, GLS2, PGBD5,
FBXO7, SLC15A4, ZRANB2, FOXI3, SHISA6, MLLT3, BCL10, TNFRSF11B, ANAPC10, ACTR1A, DLG5, HIVEP1, DSEL, SLITRK1, PPP1R7, FAM102A, UFSP2, CH25H, CCDC160, RHPN1, BFSP2, SAXO2, FAM168B, LYVE1, UBN2,
OLFML2B, EMILIN3, MBNL3, IKBIP, AQP11, SMARCA1, ANKRD46, ZFHX3, EEF2K, GABRA1, RNF24, CNTN5, INPP5B, TPK1, UBAP2, DNMT3B, LOC428417, GMEB1, ZNF518A, SPRED2, MYEF2, SLC39A9, KHDRBS1, COCH, WDR41,
HOMER1, PHF14, ARHGAP21, CKB, JADE2, ZBTB7C, ZBTB20, RALBP1, ZC3H12C, TMTC4, EIF4G2, TMEM106B, PTPRO, SAMD11, LOC107051715, SLC19A2, TXNL4A, UNKL, PRPF38B, MRPS6, HN1L, FAM76A, UBXN7, NBEA, TSPAN12,
HECW1, SOS2, REPS2, THSD4, RIMS3, HDHD2, TRPC4, KNDC1, NAV3, CNOT6L, ONECUT2, PDLIM5, NAA25, PRPF18, TMEM38B, DCUN1D3, EPB41, NAALADL2, LOC107054460, KAT6A, KCNMA1, SLK, BPIFB3, HECA, MXD1,
FRMD4B, RSL24D1, SLC10A7, ZNF512, SEPTIN6, TCP11L1, DERL3, MRPS16, PCDH10, NADSYN1, THEMIS, KCTD8, TSHZ1, MIF4GD, STK17A, FOXJ2, SLC35B4, CPEB3, DFFA, LBR, LUC7L2, TMEM117, DHX29, NDUFA10, CFAP57,
PACS3, ZFYVE26, TJAP1, ABL1, FGFR3, FAM179B, PAX9, ELL2, PIH1D2, RPIA, NEK7, SULF1, CDC73, B4GALT1, SLC27A6, SPCS2, ZFAT, EMB, CHPF2, EVA1A, RAPGEF2, BFAR, COL2A1, RPP40, ARAP2,
TNFSF10, CUX1, TNRC6C, CXCR4, CACNA1H, MLXIP, FAM124A, SH3BP2, VPS36, NEXMIF, WDR26, FBLN1, FAM60A, CCDC93, MAP2K4, ITPR3, CDCP1, ST3GAL2, LHFPL5, KCND2, PAIP1, VAT1L, TARDBP, PAF1, RFTN2,
LEO1, SEH1L, GFOD1, TTC39C, DNM3, TMEM181, RALGPS2, LZTS1, MBTPS2, ZBTB21, VSTM2A, EVC2, LTN1, ITM2C, RAB33B, LEMD2, FBXW2, GTF2A1L

Predicted targets, score 90 to 100 (127):
ABCF2 ADORA1 ADRA1A AGTR1 AP3B1 AP3D1 ARHGAP19 ARHGEF9 ARID4A ARK2N ARRDC3 CALD1 CAMKMT CCBE1 CCDC117 CCSER1 CD276 CDK6 CDKN2C CEBPB CEP85L CLRN2 CRLF2 DCAF10 DUSP10
EAF2 ELOVL5 EP300 EPAS1 EPHA5 ETV6 EVX2 FAAH FAM171B FBXO30 FGGY FOXP1 GHRHR-LR GINM1 GPBP1L1 GPC5 GPNMB GREM2 HCFC2 HDAC4 HEY1 HMGCR IKZF2 IRAG1 ISOC1
KCNA5 KCNQ5 LIN7C LOC107049174 LOC121106448 LOC418421 MARCHF5 MET MKL2 MLK4 MSI1 MYNN MYO3B NCAM2 NCOA2 NEK3 NFAT5 NOS2 NUFIP2 PCDH7 PCDH9 PCDHGC3 PCGF5 PDE4D PHLDB1
PIGF PLA2G4EL2 PLD6 PLXNA2 PPP1R9A PREX2 PRKAR2A PRKD3 PRTG PTPN1 RAB10 RAI2 RBBP8 RBMS3 RNF170 RNF2 RPRD1A RPS19BP1 RREB1 SAMD4A SAMD8 SEC24A SH3GL1 SIX5 SKIL
SLC35A3 SLC35A5 SLC39A8 SLMAP SMYD2 SPIA9 SRBD1 SREK1 STIM2 STT3A TAOK1 TBC1D1 TERF2IP TGFBR2 TJP1 TLE4 TMEM167A TMEM245 TMTC2 TNFSF13B TSHZ3 UBE2W VCAM1 WDR20 XPO6
ZCCHC6 ZFPM2

Transcript models since retired from RefSeq, score 80 or more (295):
XM_015292584, XM_015288177, XM_015276189, XM_015297006, XM_015285324, XM_015290848, XM_015276025, XM_015296884, XM_015297010, XM_004949717, XM_015276619, XM_015297166, XM_015278178, XM_015278175, XM_015285323, XM_015280430, XM_015293032, XM_015281620, XM_015288153, XM_015278515, XM_015291167, XM_015297618, XM_421732, XM_015281619, XM_419698,
XM_015297700, XM_004949076, XM_425704, XM_015284212, XM_015289090, XM_015281921, XM_015284845, XM_015297630, XM_015289087, XM_015283940, XM_015285083, XM_015297468, XM_004949718, XM_015284730, XM_015280432, XM_015294423, XM_015277123, XM_015284293, XM_015296685, XM_015286457, XM_015293418, XM_015286443, XM_015278253, XM_015297615, XM_015283846,
XM_015284174, XM_015293504, XM_015293637, XM_015296684, XM_015295618, XM_015285788, XM_015288164, XM_015285786, XM_015297738, XM_015278182, XM_015292588, XM_015286447, XM_015283943, XM_015286451, XM_015294275, XM_015292585, XM_015295617, XM_015297705, XM_015297840, XM_422361, XM_004949720, XM_004941372, XM_015297625, XM_015278981, XM_015295632,
XM_015297613, XM_015285322, XM_015281309, XM_015293022, XM_015293028, XM_015285321, XM_003642212, XM_015289408, XM_015278248, XM_015278514, XM_015286456, XM_015288155, XM_015282498, XM_015290847, XM_015285685, XM_015297011, XM_004935581, XM_015281920, XM_015288148, XM_004941368, XM_015289679, XM_015293020, XM_015278174, XM_015293035, XM_004945071,
XM_015278977, XM_015294422, XM_015283627, XM_015289678, XM_015297627, XM_015293371, XM_015301124, XM_015277408, XM_015291008, XM_015278246, XM_004941374, XM_015279485, XM_015288398, XM_015278976, XM_015293038, XM_015286439, XM_015286453, XM_015288151, XM_015278187, XM_015283819, XM_015277592, XM_015297731, XM_015278255, XM_015294096, XM_015286444,
XM_015297614, XM_015293121, XM_015284303, XM_015297009, XM_015295616, XM_015283416, XM_015279889, XM_015296882, XM_015293116, XM_015278183, XM_015278979, XM_015288740, XM_015278247, XM_015286452, XM_015287680, XM_015293030, XM_015276225, XM_015293036, XM_015275402, XM_015296731, XM_015286512, XM_015297008, XM_015288169, XM_015275979, XM_015297608,
XM_015283778, XM_015285787, XM_015281742, XM_015279477, XM_015293337, XM_015289088, XM_015293018, XM_015297611, XM_015278254, XM_015289409, XM_015276304, XM_015293037, XM_015286513, XM_004949225, XM_015277124, XM_015284841, XM_015288180, XM_004949224, XM_015281018, XM_015274146, XM_015288397, XM_015290845, XM_015286448, XM_015297620, XM_015295615,
XM_015293039, XM_015296683, XM_015279494, XM_015297005, XM_015284294, XM_015297632, XM_015279875, XM_004938296, XM_015291170, XM_015275840, XM_015278513, XM_015288147, XM_015297624, XM_015297619, XM_015297626, XM_015275904, XM_015283081, XM_015288157, XM_015288190, XM_015278176, XM_015276226, XM_015278173, XM_015277409, XM_004940785, XM_015281895,
XM_015283954, XM_015297597, XM_015293033, XM_015276014, XM_015290853, XM_015287771, XM_015297726, XM_015298277, XM_015298426, XM_015293027, XM_015281617, XM_015289096, XM_015292876, XM_015297609, XM_015300792, XM_015301205, XM_015288396, XM_015294274, XM_015288717, XM_417853, XM_015293023, XM_015298378, XM_417378, XM_015297727, XM_004937253,
XM_015287892, XM_015282785, XM_015293025, XM_015293026, XM_418870, XM_417583, XM_015283659, XM_015286317, XM_015290852, XM_015278249, XM_015275975, XM_015281621, XM_015285785, XM_015298103, XM_015297616, XM_015289677, XM_015297610, XM_015283944, XM_004936780, XM_015276922, XM_015285328, XM_015276104, XM_015284485, XM_015286440, XM_015293738,
XM_015280426, XM_015297629, XM_015295639, XM_015277523, XM_015277530, XM_004935725, XM_015276310, XM_015285325, XM_015295638, XM_015286449, XM_015285789, XM_015288839, XM_015295634, XM_015297633, XM_015288175, XM_015290619, XM_015293034, XM_015295682, XM_015285367, XM_015286454, XM_015278177, XM_015288150, XM_003643032, XM_004946265, XM_015286169,
XM_015293019, XM_015297634, XM_015290287, XM_015292586, XM_015285327, XM_424827, XM_015285326, XM_015278245, XM_015293118, XM_015278179, XM_015289089, XM_015293739, XM_015297612, XM_015277974, XM_015288156, XM_015294823, XM_015281012, XM_015289091, XM_015293289, XM_004949075

microRNA: gga-miR-21-3p
